HPO Gene-Disease Associations
Organism: Homo sapiens
Source: Harmonizome
Phenotype-causing gene mutations of human phenotypes from disease knowledgebases

## cerebellar calcifications
Genes: ERCC6, SLC20A2

## macroreticular retinal dystrophy
Genes: PRPH2

## absent microvilli on the surface of peripheral blood lymphocytes
Genes: WAS

## hypoplastic sacrum
Genes: POC1A, ROR2, RPS19

## aplasia/hypoplasia of the distal phalanges of the toes
Absence or underdevelopment of the distal phalanges of the toes. (Human Phenotype Ontology, HP_0010185)
Genes: FIG4, NOG, NOTCH2, RIPK4, ROR2, TRPV4

## abnormality of the renal artery
An abnormality of the renal artery. (Human Phenotype Ontology, HP_0008776)
Genes: KIF1B, NF1, RET, SDHB, SDHD, VHL

## osteomyelitis or necrosis, distal, due to sensory neuropathy (feet)
Genes: RAB7A, SPTLC1

## abnormality of von willebrand factor
Decreased quantity or activity of von Willebrand factor. Von Willebrand factor mediates the adhesion of platelets to the collagen exposed on endothelial cell surfaces. (Human Phenotype Ontology, HP_0012146)
Genes: NBEAL2, VWF

## abnormality of cerebrosidase metabolism
Genes: GBA1

## abnormality of the styloid process of ulna
Genes: COL2A1

## specific antibody deficiency
The presence of normal overall immunoglobulin levels with deficiency of specific immunoglobulins directed against a specific antigen or microorganism. (Human Phenotype Ontology, HP_0012475)
Genes: WAS

## dystrophic fingernails
The presence of misshapen or partially destroyed nail plates, often with accumulation of soft, yellow keratin between the dystrophic nail plate and nail bed, resulting in elevation of the nail plate. (Human Phenotype Ontology, HP_0008391)
Genes: MBTPS2, SAT1

## chronic myelogenous leukemia
A myeloid leukemia that is characterized by over production of white blood cells. (Human Disease Ontology, DOID_8552)
Genes: ABL1, BCR

## symmetric lesions of the basal ganglia
Genes: PDE8B

## distal symphalangism
Genes: IHH, NOG, PCNT, TFAP2B

## soft, doughy skin
Genes: ADAMTS2, B3GALT6, SLC2A10

## juvenile posterior subcapsular lenticular opacities
Genes: NF2

## progressive alveolar ridge hypertropy
Genes: GNPTAB

## abnormal sperm morphology
A structural anomaly of sperm. (Human Phenotype Ontology, HP_0012864)
Genes: DPY19L2, KLHL10, SEPTIN12

## long-segment aganglionic megacolon
A type of aganglionic megacolon in which the aganglionic segment extends proximal to the sigmoid. (Human Phenotype Ontology, HP_0011285)
Genes: SOX10

## recurrent opportunistic infections
Increased susceptibility to opportunistic infections, as manifested by recurrent episodes of infection by opportunistic agents, i.e., by microorganisms that do not usually cause disease in a healthy host, but are able to infect a host with a compromised immune system. (Human Phenotype Ontology, HP_0005390)
Genes: IL7R, PNP, PTPRC, RAG1, RAG2

## increased urinary sulfite
Increased concentration of sulfate in the urine. (Human Phenotype Ontology, HP_0011942)
Genes: MOCS1, SUOX

## delayed pubic bone ossification
Delayed maturation and calcification of the pubic bone. (Human Phenotype Ontology, HP_0008788)
Genes: COL2A1, RUNX2

## congenital agranulocytosis
Congenital onset of a marked decrease in the number of granulocytes. (Human Phenotype Ontology, HP_0005541)
Genes: AK2, ELANE

## decreased urine output
A decreased rate of urine production. (Human Phenotype Ontology, HP_0011037)
Genes: ACE, AGT, AGTR1, REN

## localized hirsutism
Abnormally increased hair growth with a localized distribution. (Human Phenotype Ontology, HP_0009889)
Genes: FLNA, TBX15

## late-onset proximal muscle weakness
Lack of strength of the proximal musculature occuring late in the clinical course. (Human Phenotype Ontology, HP_0003694)
Genes: CRYAB, DES

## hypoplasia of the abdominal wall musculature
Underdevelopment of the abdominal musculature. (Human Phenotype Ontology, HP_0005247)
Genes: DIS3L2

## absent/shortened outer dynein arms
Genes: NME8

## short 2nd toe
Underdevelopment (hypoplasia) of the second toe. (Human Phenotype Ontology, HP_0001885)
Genes: C12orf57, HOXA13

